Organism: Homo sapiens
Source: Harmonizome dataset GeneRIF Biological Term Annotations
Set type: biological term
Association: gene-biological term associations from literature-supported statements describing functions of genes
Measurement: association by literature curation

Genes (11):
- ANXA2 (annexin A2)
- CASR (calcium sensing receptor)
- HNF1B (HNF1 homeobox B)
- ITGB7 (integrin subunit beta 7)
- KIR2DS1 (killer cell immunoglobulin like receptor, two Ig domains and short cytoplasmic tail 1)
- LDLR (low density lipoprotein receptor)
- PCSK9 (proprotein convertase subtilisin/kexin type 9)
- PIAS3 (protein inhibitor of activated STAT 3)
- PIK3CA (phosphatidylinositol-4,5-bisphosphate 3-kinase catalytic subunit alpha)
- SGTA (small glutamine rich tetratricopeptide repeat co-chaperone alpha)
- SLC35A1 (solute carrier family 35 member A1)

Set: pave
